Organism: Saccharomyces cerevisiae
Source: YeastEnrichr library GO Biological Process 2018
Set type: genes annotated to a Gene Ontology biological process

Genes (9):
IST2, SAE2, SCS2, SCS22, TAP42, TCB1, TCB2, TCB3, VPS74

Set: regulation of dephosphorylation (GO:0035303)
